GO term: tRNA methylation
Species: Candida tropicalis MYA-3404
Database: Gene Ontology annotations
Description: The posttranscriptional addition of methyl groups to specific residues in a tRNA molecule.
Identifier: GO:0030488
Parent terms: is a RNA methylation; is a tRNA modification
Aspect: biological process
Evidence codes: IEA electronic annotation

Genes annotated directly (1):
- CTRG_05956 (tRNA 1-methyladenosine methyltransferase subunit): acts upstream of or within, IEA
